# cyclic nucleotide biosynthetic process

Organism: Caenorhabditis elegans
Source: Gene Ontology annotations
Aspect: biological process
Evidence codes: IEA electronic annotation

The chemical reactions and pathways resulting in the formation of a cyclic nucleotide, a nucleotide in which the phosphate group is in diester linkage to two positions on the sugar residue.

Genes annotated directly: involved in, IEA (37):
- acy-1 (adenylate cyclase)
- acy-2 (adenylate cyclase)
- acy-3 (adenylate cyclase)
- acy-4 (adenylate cyclase)
- daf-11 (Receptor-type guanylate cyclase daf-11;guanylate cyclase)
- gcy-1 (Receptor-type guanylate cyclase gcy-1)
- gcy-11 (Receptor-type guanylate cyclase gcy-11)
- gcy-12 (Receptor-type guanylate cyclase gcy-12)
- gcy-13 (Receptor-type guanylate cyclase gcy-13)
- gcy-14 (Receptor-type guanylate cyclase gcy-14)
- gcy-15 (Receptor-type guanylate cyclase gcy-15)
- gcy-17 (Receptor-type guanylate cyclase gcy-17)
- gcy-18 (Receptor-type guanylate cyclase gcy-18)
- gcy-19 (Guanylate cyclase)
- gcy-20 (Receptor-type guanylate cyclase gcy-20)
- gcy-21 (Receptor-type guanylate cyclase gcy-21)
- gcy-22 (Receptor-type guanylate cyclase gcy-22)
- gcy-23 (Receptor-type guanylate cyclase gcy-23)
- gcy-25 (Receptor-type guanylate cyclase gcy-25)
- gcy-27 (Receptor-type guanylate cyclase gcy-27)
- gcy-28 (Receptor-type guanylate cyclase gcy-28)
- gcy-29 (Receptor-type guanylate cyclase gcy-29)
- gcy-3 (Guanylate cyclase;Receptor-type guanylate cyclase gcy-3)
- gcy-31 (Soluble guanylate cyclase gcy-31;guanylate cyclase)
- gcy-32 (Soluble guanylate cyclase gcy-32)
- gcy-33 (Soluble guanylate cyclase gcy-33;guanylate cyclase)
- gcy-34 (Soluble guanylate cyclase gcy-34)
- gcy-35 (Guanylate cyclase domain-containing protein;Soluble guanylate cyclase gcy-35)
- gcy-36 (Soluble guanylate cyclase gcy-36)
- gcy-37 (Soluble guanylate cyclase gcy-37)
- gcy-4 (Receptor-type guanylate cyclase gcy-4)
- gcy-5 (Receptor-type guanylate cyclase gcy-5)
- gcy-6 (Receptor-type guanylate cyclase gcy-6)
- gcy-7 (Guanylate cyclase;Receptor-type guanylate cyclase gcy-7)
- gcy-8 (Receptor-type guanylate cyclase gcy-8)
- gcy-9 (Receptor-type guanylate cyclase gcy-9)
- odr-1 (guanylate cyclase)

Further genes annotated to more specific terms (1):
exc-12

Identifier: GO:0009190
Synonyms: cyclic nucleotide anabolism; cyclic nucleotide biosynthesis; cyclic nucleotide formation; cyclic nucleotide synthesis
Parent terms: is a nucleotide biosynthetic process; is a cyclic nucleotide metabolic process
Child terms with annotated genes: cAMP biosynthetic process (5); cGMP biosynthetic process (37)
